Gene set: PMC3500769-srep00875-s3.xls-XBP1-Time 0 XBP1
Species: Homo sapiens
Database: Enrichr library Rummagene transcription factors
Study: PMC3500769
Set type: gene sets mined from supplementary tables of open-access papers
Resource: https://rummagene.com/

Genes (89):
- AMPD1 (adenosine monophosphate deaminase 1)
- AP4B1 (adaptor related protein complex 4 subunit beta 1)
- APPBP2 (amyloid beta precursor protein binding protein 2)
- ARFGEF2 (ARF guanine nucleotide exchange factor 2)
- ATP1A1 (ATPase Na+/K+ transporting subunit alpha 1)
- BCAS1 (brain enriched myelin associated protein 1)
- BCAS2 (BCAS2 pre-mRNA processing factor)
- BCAS3 (BCAS3 microtubule associated cell migration factor)
- BMP7 (bone morphogenetic protein 7)
- BRIP1 (BRCA1 interacting DNA helicase 1)
- CA4 (carbonic anhydrase 4)
- CASQ2 (calsequestrin 2)
- CDC27 (cell division cycle 27)
- CHCT1 (CHD1 helical C-terminal domain containing 1)
- CHRDL2 (chordin like 2)
- CSDE1 (cold shock domain containing E1)
- CTCFL (CCCTC-binding factor like)
- CYP24A1 (cytochrome P450 family 24 subfamily A member 1)
- DCLRE1B (DNA cross-link repair 1B)
- DENND2C (DENN domain containing 2C)
- DOK5 (docking protein 5)
- EYA2 (EYA transcriptional coactivator and phosphatase 2)
- FOXA1 (forkhead box A1)
- HEATR6 (HEAT repeat containing 6)
- HIPK1 (homeodomain interacting protein kinase 1)
- HYDIN (HYDIN axonemal central pair apparatus protein)
- INTS2 (integrator complex subunit 2)
- MED13 (mediator complex subunit 13)
- NCOA3 (nuclear receptor coactivator 3)
- NHLH2 (nescient helix-loop-helix 2)
- NLE1 (notchless homolog 1)
- NOTCH2 (notch receptor 2)
- NPEPL1 (aminopeptidase like 1)
- NRAS (NRAS proto-oncogene, GTPase)
- NTNG1 (netrin G1)
- OLFML3 (olfactomedin like 3)
- PARD6B (par-6 family cell polarity regulator beta)
- PCK1 (phosphoenolpyruvate carboxykinase 1)
- PDE4DIP (phosphodiesterase 4D interacting protein)
- PECAM1 (platelet and endothelial cell adhesion molecule 1)
- PFDN4 (prefoldin subunit 4)
- PMEPA1 (prostate transmembrane protein, androgen induced 1)
- PPM1D (protein phosphatase, Mg2+/Mn2+ dependent 1D)
- PPM1E (protein phosphatase, Mg2+/Mn2+ dependent 1E)
- PREX1 (phosphatidylinositol-3,4,5-trisphosphate dependent Rac exchange factor 1)
- PRMT6 (protein arginine methyltransferase 6)
- PTPN22 (protein tyrosine phosphatase non-receptor type 22)
- PTPRT (protein tyrosine phosphatase receptor type T)
- QSOX1 (quiescin sulfhydryl oxidase 1)
- RAB22A (RAB22A, member RAS oncogene family)
- RAD51C (RAD51 paralog C)
- RAE1 (ribonucleic acid export 1)
- RBM38 (RNA binding motif protein 38)
- RIPOR3 (RIPOR family member 3)
- RPS6KB1 (ribosomal protein S6 kinase B1)
- RSBN1 (round spermatid basic protein 1)
- RTEL1 (regulator of telomere elongation helicase 1)
- SEC22B (SEC22 homolog B, vesicle trafficking protein)
- SIKE1 (suppressor of IKBKE 1)
- SKA2 (spindle and kinetochore associated complex subunit 2)
- SLC22A15 (solute carrier family 22 member 15)
- SLC25A24 (solute carrier family 25 member 24)
- SLC27A2 (solute carrier family 27 member 2)
- SPO11 (SPO11 initiator of meiotic double strand breaks)
- STX16 (syntaxin 16)
- SULF2 (sulfatase 2)
- SYCP1 (synaptonemal complex protein 1)
- SYT6 (synaptotagmin 6)
- TARS2 (threonyl-tRNA synthetase 2, mitochondrial)
- TBX2 (T-box transcription factor 2)
- TBX4 (T-box transcription factor 4)
- TEX14 (testis expressed 14, intercellular bridge forming factor)
- TEX2 (testis expressed 2)
- TOP1 (DNA topoisomerase I)
- TRIM33 (tripartite motif containing 33)
- TRIM37 (tripartite motif containing 37)
- TRMT1L (tRNA methyltransferase 1L)
- TSHB (thyroid stimulating hormone subunit beta)
- TSPAN2 (tetraspanin 2)
- TUBD1 (tubulin delta 1)
- USP32 (ubiquitin specific peptidase 32)
- USP6 (ubiquitin specific peptidase 6)
- VAPB (VAMP associated protein B and C)
- VASH1 (vasohibin 1)
- VAV3 (vav guanine nucleotide exchange factor 3)
- VMP1 (vacuole membrane protein 1)
- ZBP1 (Z-DNA binding protein 1)
- ZMYND8 (zinc finger MYND-type containing 8)
- ZNF217 (zinc finger protein 217)
